Disease: congenital glutamine deficiency
Species: Caenorhabditis elegans
Database: Alliance of Genome Resources disease annotations
Description: An amino acid metabolic disorder characterized by onset at birth of encephalopathy, lack of normal development, seizures, and hypotonia associated with variable brain abnormalities that has material basis in homozygous mutation in the GLUL gene on chromosome 1q25.3.
Identifier: DOID:0070544
Synonyms: CONGENITAL BRAIN DYSGENESIS DUE TO GLUTAMINE SYNTHETASE DEFICIENCY; GLND; Glutamine synthase deficiency, congenital systemic; Glutamine synthetase deficiency, congenital systemic
Parent terms: is a autosomal recessive disease; is a amino acid metabolic disorder
Evidence codes: IEA electronic annotation

Associated genes (5):
- gln-1 (glutamine synthetase): implicated via orthology, IEA based on GLUL (Hsa)
- gln-2 (putative glutamine synthetase): implicated via orthology, IEA based on GLUL (Hsa)
- gln-3 (Glutamine synthetase;glutamine synthetase): implicated via orthology, IEA based on GLUL (Hsa)
- gln-5 (glutamine synthetase): implicated via orthology, IEA based on GLUL (Hsa)
- gln-6 (glutamine synthetase): implicated via orthology, IEA based on GLUL (Hsa)
